Hop Pathway in Cardiac Development
Rattus norvegicus, SMPDB, Enrichment Map gene sets

Identifier: SMP0090879
Note: members projected from human orthologs

Genes (4):
- Srf (serum response factor)
- Gata4 (GATA binding protein 4)
- Nkx2-5 (NK2 homeobox 5)
- Hopx (HOP homeobox)
